Organism: Rattus norvegicus
Source: Gene Ontology annotations
Aspect: biological process
Evidence codes: IEA electronic annotation; ISO sequence orthology

Genes annotated directly (4):
- Calca (calcitonin-related polypeptide alpha): involved in, ISO
- Tmbim6 (transmembrane BAX inhibitor motif containing 6): acts upstream of or within, ISO
- Bcl2 (BCL2, apoptosis regulator): acts upstream of or within, ISO
- Epo (erythropoietin): involved in, IEA; ISO

GO term: negative regulation of calcium ion transport into cytosol
Any process that decreases the rate of the directed movement of calcium ions into the cytosol of a cell. The cytosol is that part of the cytoplasm that does not contain membranous or particulate subcellular components.
Identifier: GO:0010523
Parent terms: is a regulation of calcium ion transport into cytosol; is a negative regulation of cytosolic calcium ion concentration; is a negative regulation of calcium ion transmembrane transport
Regulates: negatively regulates calcium ion transport into cytosol
